CDC27 (Homo sapiens): relations recorded in curated interaction databases

CDC27 interacts with ABL1 (IntAct) [PMID 17474147]; ADNP (BioGRID) [PMID 21988832]; ANAPC1 (IntAct/DIP/BioGRID/HPRD) [PMID 10318877, 10500174, 10922056, 11076961, 12956947, 16364912 and 20 more]; ANAPC10 (IntAct/DIP/BioGRID/HPRD) [PMID 10318877, 10498862, 10922056, 11524682, 12956947, 14657031 and 16 more]; ANAPC11 (IntAct/DIP/BioGRID/HPRD) [PMID 10922056, 12956947, 14657031, 16364912, 16648845, 24163370 and 6 more]; ANAPC13 (IntAct/DIP/BioGRID) [PMID 20360068, 21043528, 22939629, 25043029, 26083744, 27120157 and 4 more]; ANAPC15 (IntAct/DIP/BioGRID) [PMID 23007861, 25043029, 26083744, 26496610, 27120157, 27509861 and 1 more]; ANAPC16 (IntAct/DIP/BioGRID) [PMID 20360068, 21043528, 22193957, 25043029, 25490258, 26083744 and 7 more]; ANAPC2 (IntAct/DIP/BioGRID/HPRD) [PMID 9811605, 10318877, 10500174, 10922056, 12956947, 14657031 and 22 more]; ANAPC4 (IntAct/DIP/BioGRID/HPRD) [PMID 10318877, 10500174, 10922056, 12956947, 14657031, 16364912 and 36 more]; ANAPC5 (IntAct/DIP/BioGRID/HPRD) [PMID 10318877, 10500174, 10922056, 12956947, 14657031, 15082755 and 23 more]; ANAPC7 (IntAct/DIP/BioGRID/HPRD) [PMID 10318877, 10477750, 10500174, 10922056, 12956947, 14657031 and 26 more]; ANO6 (IntAct/BioGRID) [PMID 28514442, 33961781]; ANXA3 (BioGRID) [PMID 32152539]; APC2 (HPRD) [PMID 16648845, 17187060]; AR (BioGRID) [PMID 27312068]; ASH2L (BioGRID) [PMID 32076268]; ATF2 (BIND) [PMID 15546613]; ATRX (BioGRID) [PMID 34162889]; AURKA (BioGRID) [PMID 17895985, 32076268]; AURKB (BioGRID) [PMID 15923616, 32076268]; BCL6 (BIND) [PMID 15531890, 15577913]; BIRC6 (BioGRID) [PMID 24302728]; BRCA1 (BioGRID) [PMID 34591612]; BRD1 (BioGRID) [PMID 31753913].
CDC27 interacts with BRD2 (BioGRID) [PMID 30554943]; BRD3 (BioGRID) [PMID 30554943]; BRD4 (BioGRID) [PMID 30554943, 31239290]; BUB1B (IntAct/DIP/BioGRID/HPRD) [PMID 10477750, 11030144, 18722180, 20212161, 20360068, 20951947 and 22 more]; BUB3 (IntAct/BioGRID) [PMID 21926987, 22193957, 27114510, 28514442, 32076268, 32152539 and 2 more]; C16orf87 (IntAct/BioGRID) [PMID 28514442, 33961781]; C9orf78 (BioGRID) [PMID 35241646]; CAPZB (BioGRID) [PMID 35271311]; CASP3 (HPRD) [PMID 9618490]; CCDC125 (IntAct/BioGRID) [PMID 30021884]; CCL4 (BioGRID) [PMID 32076268]; CCNA2 (BioGRID) [PMID 19483727, 32076268]; CCNB1 (BioGRID) [PMID 12097298, 16479161, 16921029, 20733055, 25750436, 32076268 and 1 more]; CCND1 (IntAct/DIP/BioGRID) [PMID 20439707]; CCNF (BioGRID) [PMID 36114006]; CDC16 (IntAct/DIP/BioGRID/HPRD) [PMID 7736578, 9356466, 9405394, 9628895, 10318877, 10477750 and 30 more]; CDC20 (IntAct/DIP/BioGRID/HPRD) [PMID 9628895, 9637688, 9734353, 9736712, 9811605, 12196507 and 62 more]; CDC23 (IntAct/DIP/BioGRID/HPRD) [PMID 10318877, 10500174, 10922056, 12956947, 14657031, 16364912 and 25 more]; CDC26 (IntAct/DIP/BioGRID/HPRD) [PMID 10922056, 12956947, 14657031, 16364912, 16648845, 20360068 and 10 more]; CDC5L (IntAct/BioGRID) [PMID 20467437]; CDCA3 (BioGRID) [PMID 33961781]; CDCA5 (IntAct/DIP) [PMID 21186364]; CDCA8 (BioGRID) [PMID 32934012]; CDH1 (IntAct/BioGRID) [PMID 20686030, 20802534, 20951947, 22539978]; CDK7 (IntAct) [PMID 29568061].
CDC27 interacts with CDKN1A (BioGRID/HPRD) [PMID 17679094]; CFAP97 (IntAct/BioGRID) [PMID 26496610]; CFTR (IntAct) [PMID 36012204]; CHD8 (IntAct/BioGRID) [PMID 26496610]; CKB (BioGRID) [PMID 32152539]; CKS1B (BioGRID) [PMID 20733051]; CLIC1 (BioGRID) [PMID 32152539]; COMT (IntAct/BioGRID) [PMID 25416956]; CREBBP (BioGRID) [PMID 19826003, 21454660]; CSNK2A2 (BioGRID) [PMID 35831314]; CTNNB1 (BIND/BioGRID) [PMID 15304487, 16510875]; CUEDC2 (BioGRID) [PMID 21743465, 23776205]; CUL9 (BioGRID) [PMID 33705438]; DAB2IP (BioGRID) [PMID 34775484]; DCLRE1C (IntAct/BioGRID) [PMID 26186194, 28514442]; DCPS (BioGRID) [PMID 21988832]; DCTN1 (BioGRID) [PMID 34079125]; DCX (BioGRID) [PMID 35952650]; DYRK1A (BioGRID) [PMID 31024071]; E2F1 (BIND/BioGRID) [PMID 10766737, 11799066, 11799067, 25368385]; E2F2 (BIND) [PMID 10766737]; E2F3 (BIND) [PMID 10766737]; E2F4 (BIND) [PMID 10766737, 11799066, 11799067, 15525513, 15782160]; EGLN3 (BioGRID) [PMID 26972000]; EIF2B2 (BioGRID) [PMID 35831314].
CDC27 interacts with EIF3C (BioGRID) [PMID 35831314]; EIF6 (BioGRID) [PMID 34079125]; ELMO1 (BioGRID) [PMID 26882976]; ELMO2 (BioGRID) [PMID 26882976]; EMILIN1 (BioGRID) [PMID 17609108]; ENO1 (BioGRID) [PMID 32152539]; EP300 (BioGRID) [PMID 33742100]; EPHX1 (BioGRID) [PMID 35831314]; EPN3 (BioGRID) [PMID 26186194]; ESR1 (BIND/IntAct/BioGRID) [PMID 15304487, 31527615]; ESR2 (BioGRID) [PMID 29509190]; ETS2 (BIND) [PMID 12637547]; EZH2 (BioGRID) [PMID 36517590]; FBXO43 (BioGRID) [PMID 25161877]; FBXO5 (IntAct/DIP/BioGRID) [PMID 16921029, 17719540, 18662541, 21454540, 23708001, 26083744 and 3 more]; FDPS (IntAct/BioGRID) [PMID 28514442]; FOXE1 (IntAct/BioGRID) [PMID 25609649]; FOXM1 (BioGRID) [PMID 18573889, 32076268]; FOXO3 (IntAct/BioGRID) [PMID 25609649]; FOXP3 (IntAct/BioGRID) [PMID 25609649]; FOXQ1 (IntAct/BioGRID) [PMID 25609649]; FYN (IntAct) [PMID 17474147]; FZR1 (BIND/IntAct/DIP/BioGRID/HPRD) [PMID 9734353, 9811605, 10500174, 11340163, 12097298, 12797865 and 34 more]; GATA4 (BioGRID) [PMID 35182466]; GKN1 (BioGRID) [PMID 21988832].
CDC27 interacts with GMNN (DIP/BioGRID) [PMID 23708001, 32076268]; GRAP2 (IntAct/BioGRID) [PMID 26186194, 28514442, 33961781]; GRB2 (IntAct) [PMID 17474147]; GSTP1 (BioGRID) [PMID 32152539]; H1-0 (BioGRID) [PMID 35271311]; H1-1 (IntAct/BioGRID) [PMID 30021884]; H2AZ1 (BioGRID) [PMID 35271311]; H2BC21 (BioGRID) [PMID 35271311]; H2BC3 (BioGRID) [PMID 32076268]; H3-3A (BioGRID) [PMID 36089195]; H3-3B (BioGRID) [PMID 36089195]; H3C1 (IntAct/BioGRID) [PMID 29568061, 36089195]; H3C10 (IntAct/BioGRID) [PMID 29568061, 36089195]; H3C11 (IntAct/BioGRID) [PMID 29568061, 36089195]; H3C12 (IntAct/BioGRID) [PMID 29568061, 36089195]; H3C2 (IntAct/BioGRID) [PMID 29568061, 36089195]; H3C3 (IntAct/BioGRID) [PMID 29568061, 36089195]; H3C4 (IntAct/BioGRID) [PMID 29568061, 36089195]; H3C6 (IntAct/BioGRID) [PMID 29568061, 36089195]; H3C7 (IntAct/BioGRID) [PMID 29568061, 36089195]; H3C8 (IntAct/BioGRID) [PMID 29568061, 36089195]; H4C1 (BioGRID) [PMID 30804502]; H4C11 (BioGRID) [PMID 30804502]; H4C12 (BioGRID) [PMID 30804502]; H4C13 (BioGRID) [PMID 30804502].
CDC27 interacts with H4C14 (BioGRID) [PMID 30804502]; H4C15 (BioGRID) [PMID 30804502]; H4C16 (BioGRID) [PMID 30804502]; H4C2 (BioGRID) [PMID 30804502]; H4C3 (BioGRID) [PMID 30804502]; H4C4 (BioGRID) [PMID 30804502]; H4C5 (BioGRID) [PMID 30804502]; H4C6 (BioGRID) [PMID 30804502]; H4C8 (BioGRID) [PMID 30804502]; H4C9 (BioGRID) [PMID 30804502]; HECTD1 (BioGRID) [PMID 33711283]; HECW2 (BioGRID) [PMID 24163370]; HHEX (BioGRID) [PMID 27097363]; HMGA1 (BioGRID) [PMID 35271311]; HOXC10 (BioGRID/HPRD) [PMID 12853486]; HOXD13 (BioGRID) [PMID 27097363]; HSF2 (BioGRID) [PMID 20937767]; HSPA8 (BioGRID) [PMID 32687490]; ID2 (BioGRID) [PMID 35440621]; JUN (BIND) [PMID 15546613]; KIF18A (BioGRID) [PMID 32076268]; KIF2B (IntAct/BioGRID) [PMID 28514442, 33961781]; KMT2A (BioGRID) [PMID 32076268]; KRAS (BioGRID) [PMID 34079125]; LAMTOR2 (BioGRID) [PMID 33961781].
CDC27 interacts with LAMTOR3 (BioGRID) [PMID 33961781]; LNP1 (BioGRID) [PMID 27097363]; LRRK2 (IntAct) [PMID 31046837]; MAD1L1 (BioGRID) [PMID 22100920]; MAD2L1 (IntAct/DIP/BioGRID/HPRD) [PMID 9356466, 9628895, 9637688, 9736712, 11707408, 17443180 and 25 more]; MAD2L1BP (BioGRID) [PMID 22100920]; MAD2L2 (IntAct/BioGRID) [PMID 17719540, 23007861]; MAGIX (IntAct/BioGRID) [PMID 26186194, 28514442, 33961781]; MAP1LC3B (BioGRID) [PMID 31006538]; MAPRE3 (BioGRID) [PMID 34079125]; MBD2 (BIND) [PMID 14633992]; MCPH1 (BioGRID) [PMID 22139841]; MDC1 (BioGRID) [PMID 17827148, 19826003, 22942284]; MIB1 (BioGRID) [PMID 24239288]; MRFAP1L1 (BioGRID) [PMID 33961781]; MVP (BioGRID) [PMID 35831314]; MXI1 (BioGRID) [PMID 28404789]; MYC (BioGRID) [PMID 29467282]; NBR1 (BioGRID) [PMID 33545068]; NCK1 (IntAct) [PMID 17474147]; NCL (BioGRID) [PMID 26344197]; NCOA3 (BIND) [PMID 15788656]; NCOR1 (BIND) [PMID 15531890, 15788656]; NCOR2 (BIND) [PMID 15531890]; NEK2 (IntAct/BioGRID) [PMID 16648845, 25673878, 29863498, 32076268, 35271311, 36736316].
CDC27 interacts with NEK3 (BioGRID) [PMID 36736316]; NINL (BioGRID) [PMID 17403670]; NOTCH1 (IntAct/BioGRID) [PMID 23022380]; NR2C2 (BioGRID) [PMID 30463901]; NTRK1 (BioGRID) [PMID 25921289]; NUCKS1 (BioGRID) [PMID 35271311]; NUDT5 (BioGRID) [PMID 32152539]; NUMA1 (BioGRID) [PMID 35271311]; NUP98 (BioGRID) [PMID 27097363]; PABPC4 (BioGRID) [PMID 33259899]; PAXIP1 (BioGRID) [PMID 22990118]; PCNA (BioGRID) [PMID 21700221]; PENK (IntAct/BioGRID) [PMID 26186194, 28514442, 33961781]; PGAM1 (BioGRID) [PMID 32152539]; PHF8 (BioGRID) [PMID 23979597]; PIK3R1 (IntAct) [PMID 17474147]; PIN1 (BIND/BioGRID/HPRD) [PMID 9499405, 10037602]; PLEKHA4 (BioGRID) [PMID 31091453]; PLEKHA5 (BioGRID) [PMID 35952650]; PLK1 (IntAct/BioGRID) [PMID 25659891, 32076268, 32707033]; POU2F3 (BioGRID) [PMID 33961781]; PPM1G (BioGRID) [PMID 35831314]; PPP2CA (BioGRID) [PMID 26811472]; PPP2R5A (BioGRID) [PMID 26811472]; PPP5C (BioGRID/HPRD) [PMID 9405394].
CDC27 interacts with PRKN (BioGRID) [PMID 35256949, 35509820]; PSMA5 (BioGRID) [PMID 34831298]; PTEN (IntAct/BioGRID) [PMID 21241890]; PTTG1 (IntAct/DIP/BioGRID) [PMID 16479161, 16921029, 21186364, 27114510, 35440621]; PYCR2 (BioGRID) [PMID 35271311]; PYM1 (BioGRID) [PMID 32152539]; RAB5B (IntAct/BioGRID) [PMID 26496610]; RABEP2 (BioGRID) [PMID 33961781]; RB1 (BioGRID/HPRD) [PMID 7756179, 17187060]; RBBP5 (BioGRID) [PMID 32076268]; RBL2 (BIND) [PMID 10766737, 15525513, 15861133]; RBPJ (IntAct/BioGRID) [PMID 25609649]; RCHY1 (BioGRID) [PMID 34091597]; RECQL4 (BioGRID) [PMID 29229926]; REV1 (BioGRID) [PMID 23287467]; RHOB (BioGRID) [PMID 34079125]; RNF19B (IntAct/BioGRID) [PMID 28514442, 33961781]; RPL5 (BioGRID) [PMID 26344197]; RPS13 (BioGRID) [PMID 32152539]; RPS14 (BioGRID) [PMID 35952650]; RPS27A (DIP) [PMID 20439707]; RRM2 (IntAct/BioGRID) [PMID 26186194, 28514442, 33961781]; RSBN1 (IntAct/BioGRID) [PMID 28514442]; SH3KBP1 (IntAct/BioGRID) [PMID 19531213, 28514442, 33961781]; SIRT2 (IntAct) [PMID 22014574].
CDC27 interacts with SIRT6 (BioGRID) [PMID 24169447, 34244565]; SKIL (HPRD) [PMID 11691834]; SKP1 (BioGRID) [PMID 33961781]; SKP2 (BioGRID) [PMID 32076268, 35440621]; SMAD2 (BioGRID/HPRD) [PMID 11691834, 33961781]; SMAD3 (BioGRID/HPRD) [PMID 11691834]; SMARCAD1 (BioGRID) [PMID 21549307]; SNW1 (IntAct/BioGRID) [PMID 20467437]; SPATC1 (BioGRID) [PMID 15280373]; SQSTM1 (BioGRID) [PMID 33545068, 34079125]; SRC (BIND) [PMID 15788656]; SRP68 (IntAct/BioGRID) [PMID 28514442]; STAU1 (BioGRID) [PMID 36232890]; STMN1 (BioGRID) [PMID 32152539]; TACC3 (BioGRID) [PMID 25375378]; TAF1 (BIND/BioGRID) [PMID 15988478, 32076268]; TAF4 (BioGRID) [PMID 26344197]; TAF5 (BioGRID) [PMID 26344197]; TBP (BioGRID) [PMID 32076268]; TBX5 (BioGRID) [PMID 35182466]; TEAD2 (IntAct/BioGRID) [PMID 25609649]; TFDP1 (BioGRID) [PMID 25368385]; THRSP (BioGRID) [PMID 33961781]; TNRC6A (BioGRID) [PMID 28813667]; TP53BP1 (BioGRID) [PMID 22990118].
CDC27 interacts with TPX2 (BioGRID) [PMID 32076268]; TRIM21 (BioGRID) [PMID 32152539]; TRIM33 (BioGRID) [PMID 23160376]; TRIM36 (BioGRID) [PMID 34079125]; TRIM67 (BioGRID) [PMID 36215168]; TTK (BioGRID) [PMID 12686615, 20729194, 22045814]; TTLL1 (IntAct/BioGRID) [PMID 26186194, 28514442, 33961781]; UBA52 (DIP) [PMID 20439707]; UBB (DIP) [PMID 20439707]; UBC (DIP) [PMID 20439707]; UBE2S (BioGRID) [PMID 19822757, 25306918, 25306923, 26811472, 32076268]; UBE4B (BioGRID) [PMID 22045814]; USP11 (IntAct/BioGRID) [PMID 19615732]; USP37 (BioGRID) [PMID 21596315, 26299517]; VCP (BioGRID) [PMID 23383273]; WDR5 (BioGRID) [PMID 32076268]; WEE1 (BioGRID) [PMID 36736316]; XPO1 (BioGRID) [PMID 26673895]; ZNF330 (BioGRID) [PMID 34079125]; ZNF408 (IntAct/BioGRID) [PMID 28514442, 33961781]; ZNF526 (IntAct/BioGRID) [PMID 26496610]; ZRANB1 (BioGRID) [PMID 35944360].
CDC27 is in a complex with ANAPC1 (IntAct/CORUM) [PMID 9469815, 9695848, 10318877, 14681455, 15678131, 16364912 and 1 more]; ANAPC10 (IntAct/CORUM) [PMID 9695848, 10318877, 14681455, 15678131, 16364912, 16896351]; ANAPC11 (IntAct) [PMID 9695848, 14681455, 15678131, 16364912, 16896351]; ANAPC13 (IntAct) [PMID 9695848, 14681455, 15678131, 16364912, 16896351]; ANAPC15 (IntAct) [PMID 9695848, 14681455, 15678131, 16364912, 16896351]; ANAPC16 (IntAct) [PMID 9695848, 14681455, 15678131, 16364912, 16896351]; ANAPC2 (IntAct/CORUM) [PMID 9469815, 9695848, 10318877, 14681455, 15678131, 16364912 and 1 more]; ANAPC4 (IntAct/CORUM) [PMID 9469815, 9695848, 10318877, 14681455, 15678131, 16364912 and 1 more]; ANAPC5 (IntAct/CORUM) [PMID 9469815, 9695848, 10318877, 14681455, 15678131, 16364912 and 1 more]; ANAPC7 (IntAct/CORUM) [PMID 9469815, 9695848, 10318877, 14681455, 15678131, 15916961 and 2 more]; CDC16 (IntAct/CORUM) [PMID 9469815, 9695848, 10318877, 14681455, 15678131, 15916961 and 2 more]; CDC23 (IntAct/CORUM) [PMID 9469815, 9695848, 10318877, 14681455, 15678131, 16364912 and 1 more]; CDC26 (IntAct) [PMID 9695848, 14681455, 15678131, 16364912, 16896351].